GO term: nuclear-transcribed mRNA poly(A) tail shortening
Species: Danio rerio
Database: Gene Ontology annotations
Description: Shortening of the poly(A) tail of a nuclear-transcribed mRNA from full length to an oligo(A) length.
Identifier: GO:0000289
Parent terms: is a nuclear-transcribed mRNA catabolic process; part of nuclear-transcribed mRNA catabolic process, deadenylation-dependent decay
Aspect: biological process
Evidence codes: IBA biological aspect of ancestor; IEA electronic annotation

Genes annotated directly (2):
- pan3 (poly(A) specific ribonuclease subunit PAN3): involved in, IEA; IBA
- pan2 (poly(A) specific ribonuclease subunit PAN2): involved in, IEA; IBA

Genes annotated directly: involved in, IBA (15):
cnot2, cnot3a, cnot4a, cnot6l, cnot9, nocta, noctb, parn, pde12, samd4a, sb:cb81, zfp36l1a, zfp36l2, zgc:114130, zgc:162730
